Organism: Caenorhabditis elegans
Source: Gene Ontology annotations
Aspect: biological process
Evidence codes: IBA biological aspect of ancestor; IEA electronic annotation; IMP mutant phenotype

Genes annotated directly (4):
- lim-6 (LIM/homeobox protein lim-6): involved in, IMP PMID:10068647; IEA
- ttx-3 (LIM/homeobox protein ttx-3): involved in, IMP PMID:9292724; IEA
- unc-51 (Serine/threonine-protein kinase unc-51): involved in, IMP PMID:7958904
- vab-1 (Ephrin receptor 1): involved in, IMP PMID:10409513

Genes annotated directly: involved in, IBA (14):
- cdh-5 (Cadherin domain-containing protein)
- maph-1.1 (Microtubule-associated protein homolog maph-1.1)
- maph-1.3 (Microtubule-associated protein futsch)
- fmi-1 (Cadherin EGF LAG seven-pass G-type receptor fmi-1)
- cdh-1 (Cadherin domain-containing protein)
- sad-1 (Serine/threonine kinase SAD-1)
- maph-1.2 (Microtubule-associated protein futsch)
- cdh-8 (Cadherin domain-containing protein)
- apl-1 (Amyloid-beta-like protein)
- lin-18 (Inactive tyrosine-protein kinase RYK)
- hmr-1 (Cadherin-related hmr-1)
- lim-7 (LIM/homeobox protein lim-7)
- cdk-5 (Cyclin-dependent-like kinase 5)
- cdh-12 (Cadherin domain-containing protein)

Further genes annotated to more specific terms (108):
alfa-1, ast-1, axl-1, bug-1, C33F10.8, C34F6.10, cam-1, cdh-4, cdka-1, ced-10, ceh-17, cle-1, clec-38, col-99, crml-1, cwn-2, ddr-1, ddr-2, dep-1, dgn-1, dgn-2, dlk-1, dmd-3, efn-2, efn-3,
efn-4, egl-46, enu-3.1, enu-3.2, enu-3.3, enu-3.5, enu-3.6, epi-1, F20H11.4, fax-1, fln-1, gex-2, gex-3, kal-1, klc-2, lam-1, lam-2, lrk-1, M04G7.2, mab-20, madd-2, madd-4, mau-2, max-2, mig-15,
mig-2, ncam-1, nid-1, pak-1, pink-1, plx-2, pry-1, ptp-3, pxn-2, R06F6.8, rac-2, rack-1, rig-3, rig-6, rin-1, rpm-1, sax-3, seu-1, slt-1, smp-1, smp-2, sop-2, sor-3, spas-1, spon-1,
src-1, sut-6, syg-1, syg-2, T07F12.4, T28F4.3, ten-1, unc-129, unc-130, unc-3, unc-30, unc-33, unc-39, unc-40, unc-42, unc-44, unc-5, unc-53, unc-6, vab-8, wrk-1, wve-1, Y105C5A.24, Y39A3A.4, Y48G9A.9,
Y71G12B.31, Y71H2AM.12, zag-1, zfr-1, zig-1, zig-11, zig-3, ZK616.65

GO term: axonogenesis
De novo generation of a long process of a neuron, including the terminal branched region. Refers to the morphogenesis or creation of shape or form of the developing axon, which carries efferent (outgoing) action potentials from the cell body towards target cells.
Identifier: GO:0007409
Synonyms: axon morphogenesis; neuron long process generation
Parent terms: is a neuron projection morphogenesis; part of cell morphogenesis involved in neuron differentiation; part of axon development
Child terms with annotated genes: axon guidance (102); central nervous system neuron axonogenesis (1); collateral sprouting (4); axon extension (20)
